Dengue virus 2 Tonga/EKB194/1974: curated Gene Ontology annotations
Source: UniProt-GOA
Evidence codes: ISS sequence or structural similarity

extracellular region (cellular component, GO:0005576)
- P27914 (Genome polyprotein): located in, ISS

host cell endoplasmic reticulum membrane (cellular component, GO:0044167)
- P27914: located in, ISS

virion membrane (cellular component, GO:0055036)
- P27914: located in, ISS
